# A1 adenosine receptor binding

Organism: Rattus norvegicus
Source: Gene Ontology annotations
Aspect: molecular function
Evidence codes: IBA biological aspect of ancestor; IPI physical interaction

Binding to an A1 adenosine receptor.

Genes annotated directly (3):
- Hspa8 (heat shock protein family A (Hsp70) member 8): enables, IPI with RGD:730818 PMID:10866672
- P2ry1 (purinergic receptor P2Y1): enables, IPI with Adora1 PMID:11390975; IBA
- P2ry2 (purinergic receptor P2Y2): enables, IPI with Adora1 PMID:11390975; IBA

Identifier: GO:0031686
Parent terms: is a adenosine receptor binding
